gga-miR-12225-3p
Gallus gallus, miRDB v6.0

Method: targets predicted by MirTarget, scored from 50 to 100; a score above 80 is most likely real

Predicted targets, score 80 to 90 (3):
- NFATC1 (nuclear factor of activated T-cells 1)
- PDXDC1 (pyridoxal dependent decarboxylase domain containing 1)
- TRERF1 (transcriptional regulating factor 1)

Transcript models since retired from RefSeq, score 80 or more (3):
- XM_015297011
- XM_417326
- XM_015297008
